Organism: Nakaseomyces glabratus CBS 138
Source: Gene Ontology annotations
Aspect: biological process
Evidence codes: IDA direct assay; IEA electronic annotation

Genes annotated directly (2):
- CAGL0F02805g: acts upstream of or within, IEA
- KEX2 (kexin KEX2): acts upstream of or within, IDA PMID:18625069

GO term: peptide pheromone maturation
The generation of a mature, active peptide pheromone via processes unique to its processing and modification. An example of this process is found in Saccharomyces cerevisiae.
Identifier: GO:0007323
Synonyms: pheromone processing
Parent terms: is a protein maturation
